GAD Gene-Disease Associations
Organism: Homo sapiens
Source: Harmonizome
Gene-disease associations curated from genetic association studies

## wegeners granulomatosis
An autoimmune disease that is a vasculitis that is located_in lung, located_in kidney, located_in skin resulting from an autoimmune attack by antineutrophil cytoplasmic antibodies against small and medium-size blood vessels. (Human Disease Ontology, DOID_12132)
Genes: PPARA, PPARG, RXRB

## intima-media thickness, carotid
disease cluster belonging to disease group cardiovascular (Genetic Association Database)
Genes: IL6, MMP3

## physical performance
disease cluster belonging to disease group normalvariation (Genetic Association Database)
Genes: NOS3, PPARGC1A

## chromosome aberrations; infertility, male
disease cluster belonging to disease group reproduction (Genetic Association Database)
Genes: AR

## encephalomyelitis
A general term indicating inflammation of the BRAIN and SPINAL CORD, often used to indicate an infectious process, but also applicable to a variety of autoimmune and toxic-metabolic conditions. There is significant overlap regarding the usage of this term and ENCEPHALITIS in the literature. (Experimental Factor Ontology, EFO_0001423)
Genes: HLA-DPA1, HLA-DQA1, HLA-DQB1, HLA-DRB1

## vaso-occlusive crisis
disease cluster belonging to disease group hematological (Genetic Association Database)
Genes: GP1BA, ITGA2, ITGA2B, ITGB3

## hyperbilirubinemia
An inherited metabolic disorder that involves elevated levels of bilirubin resulting from disruption of bilirubin metabolism. (Human Disease Ontology, DOID_2741)
Genes: G6PD, SLCO1B3, SLCO2A1, UGT1A1

## memory disturbance
disease cluster belonging to disease group neurological (Genetic Association Database)
Genes: ALDH5A1, APOC1, APOE, NCSTN

## ataxia (sca)
disease cluster belonging to disease group neurological (Genetic Association Database)
Genes: ATXN8OS, CACNA1A, ERDA1, FGF14, FGF2

## arthrogryposis; clubfoot;
disease cluster belonging to disease group unknown (Genetic Association Database)
Genes: MYH3, TNNT3, TPM2

## urinary incontinence
Loss of the ability to control the urinary bladder leading to involuntary urination. (Human Phenotype Ontology, HP_0000020)
Genes: HTR2A

## camurati-engelmann disease
An osteosclerosis that has_material_basis_in mutations in the TGFB1 gene which results_in increased bone density located_in long bone. (Human Disease Ontology, DOID_4997)
Genes: TGFB1

## thrombotic diseases
disease cluster belonging to disease group other (Genetic Association Database)
Genes: ACE, F2, F5, F7, MTHFR

## bitter perception; sweet preference
disease cluster belonging to disease group normalvariation (Genetic Association Database)
Genes: TAS2R38

## celiac disease; osteoporosis
disease cluster belonging to disease group immune (Genetic Association Database)
Genes: IL1B

## hyperactive-impulsive symptoms
disease cluster belonging to disease group psych (Genetic Association Database)
Genes: DMRT2, GRIK1, LPL, MEIS2, OXER1

## methamphetamine dependence
disease cluster belonging to disease group chemdependency (Genetic Association Database)
Genes: GHRL

## citalopram/adverse effects*
disease cluster belonging to disease group reproduction (Genetic Association Database)
Genes: GRIA1, GRIA3, GRIK2, GRIN3A

## qt interval - kidney transplantation
disease cluster belonging to disease group cardiovascular (Genetic Association Database)
Genes: AKAP10

## anovulation;
Genes: DRD3

## neutrophil count
Is a quantification of neutrophils in blood. (Experimental Factor Ontology, EFO_0004833)
Genes: CSF3, PLCB4, PSMD3

## warfarin dose
disease cluster belonging to disease group cancer (Genetic Association Database)
Genes: EPHX1

## angina, unstable; unstable angina
disease cluster belonging to disease group cardiovascular (Genetic Association Database)
Genes: CRP

## amnesia, retrograde;
disease cluster belonging to disease group unknown (Genetic Association Database)
Genes: SLC6A4

## parvovirus
Genes: IFNG, IL10, IL6, TGFB1, TNF

## neuroticism and anxious depressive symptoms
disease cluster belonging to disease group psych (Genetic Association Database)
Genes: SLC6A4

## spondylarthropathies
Genes: HLA-A, HLA-B, MICA

## pon1 expression
disease cluster belonging to disease group other (Genetic Association Database)
Genes: PON1

## tanning phenotype
disease cluster belonging to disease group other (Genetic Association Database)
Genes: IFIH1, IRF4, MC1R, OCA2, SLC45A2, TYR

## genetic polymorphisms
disease cluster belonging to disease group other (Genetic Association Database)
Genes: IL10

